ribosomal small subunit assembly
Aspergillus nidulans FGSC A4, Gene Ontology annotations

The aggregation, arrangement and bonding together of constituent RNAs and proteins to form the small ribosomal subunit.

Identifier: GO:0000028
Parent terms: is a protein-RNA complex assembly; part of ribosome assembly; part of ribosomal small subunit biogenesis
Child terms with annotated genes: cytosolic small ribosomal subunit assembly (2)
Aspect: biological process
Evidence codes: IBA biological aspect of ancestor; IEA electronic annotation

Genes annotated directly (5):
- ANIA_06632 (40S ribosomal protein eS28): involved in, IBA
- ANIA_05960 (40S ribosomal protein uS11): involved in, IBA
- ANIA_04073 (ribosomal 40S subunit protein S12): involved in, IEA
- ANIA_08183 (snoRNA-binding rRNA-processing protein PWP2): involved in, IBA
- rps0 (40S ribosomal protein uS2): involved in, IBA; IEA

Further genes annotated to more specific terms (2):
- esf2
- mrd1 (RNA-binding ribosome biosynthesis protein MRD1)
